Organism: Bos taurus
Source: Gene Ontology annotations
Aspect: biological process
Evidence codes: IEA electronic annotation

Genes annotated directly (1):
- PTPRS (protein tyrosine phosphatase receptor type S): involved in, IEA

GO term: negative regulation of interferon-alpha production
Any process that stops, prevents, or reduces the frequency, rate, or extent of interferon-alpha production.
Identifier: GO:0032687
Synonyms: down regulation of interferon-alpha production; down-regulation of interferon-alpha production; downregulation of interferon-alpha production
Parent terms: is a negative regulation of type I interferon production; is a regulation of interferon-alpha production
Regulates: negatively regulates interferon-alpha production
